ELOVL3 (Homo sapiens): relations recorded in curated interaction databases

ELOVL3 interacts with ACTA1 (BioGRID) [PMID 33961781]; APOB (BioGRID) [PMID 33961781]; ATP13A3 (BioGRID) [PMID 33961781]; CERS2 (BioGRID) [PMID 20937905]; MUC20 (IntAct/BioGRID) [PMID 21988832]; STOM (BioGRID) [PMID 33961781].